# RERF-LC-Ad1

Organism: Homo sapiens
Source: Enrichr library DepMap WG CRISPR Screens Broad CellLines 2019
Set type: genes whose CRISPR knockout reduces the fitness of a cancer cell line
Resource: https://depmap.org/

Genes (266):
ZNF506, ZNF133, ADAM11, CS, PDZK1IP1, CDC25B, ALX3, ATXN7L3, ACLY, FDX1, CTAGE9, JHY, ASB6, EXOC2, EED, KLF5, ELP4, FLII, DGCR8, STRA13, SDF2L1, XYLT2, MED31, DPF2, EIF3J,
H4C12, TADA1, ANKS6, TEF, H2BC10, SPTSSA, ATP1B3, TBP, TAF12, NPM3, TYMS, VPS4B, AP1G2, FPGS, LYZL4, PDCL, DDX19B, DNAJC19, NKX2-1, PSAT1, FOXL2, GTF3C3, USP6, RAD54L2, ODR4,
HK2, WHAMM, MYB, PSMD9, NPIPB6, ZSWIM7, RPL35A, GABPB1, TSSK4, STN1, GEMIN2, PFAS, DMRTA2, FMO1, INO80B, CAMLG, NBPF15, EPC1, TBC1D28, STX4, DPH2, UBE4B, POLR1G, NF2, EPC2,
CTDNEP1, LINC02875, ABCG1, BLTP2, KIF20A, DTD2, H2AC18, KCTD10, IRF6, MOK, MEX3A, EAPP, ZDHHC8, PTMA, AMBRA1, ATP6V0D1, KRTAP4-7, MCRS1, BOLA2, BBLN, HSP90AB1, H2BC18, CYFIP1, GTF2F1, KCNJ4,
ACTR5, PIK3CA, MINDY2, PIGB, EP300, TBC1D29P, SNRPB2, TEKT2, PGP, TIPRL, SET, DPPA5, LAMTOR1, MED25, TIMM17A, TSHB, NPIPA5, INS, LSM10, CCDC144NL, RANBP1, KMT2D, NUP58, RAB11FIP4, FBXW11,
METTL23, DDRGK1, GOLGA6L10, LIN54, RBX1, UXS1, KRAS, SLC39A10, GPI, CENPP, LCN10, ABT1, GON4L, LRCH4, PRPF39, SOS1, RAB11A, SLC7A1, NAA30, ARID3A, PDCD6IP, CSDE1, SUPT20H, USH1G, SOX10,
GOLGA8N, MARCHF9, LIN52, MRPS28, SP2, GTF2H2, GPHRA, PAICS, CTC1, TMEM64, BRPF1, PDK2, KRT17, SAP130, MYO18A, UCHL5, SLC22A17, GPR61, H2BC3, STXBP3, RFFL, UMPS, CEP55, FIS1, RPIA,
UBE2S, TVP23C, PNRC2, TAF1A, SSB, RHEB, TRNP1, PRAMEF5, EAF1, ADAR, GOLGA6L6, ACOT12, NSUN4, CYP4F11, TMEM97, TMEM41B, KPNA6, SPAG5, TLE3, MED16, E2F1, KRTAP19-3, KLHDC8A, SMARCA4, SLC35G6,
RRAGA, WBP1L, ATIC, TFAP4, CEP68, MEAF6, H2AC14, SLC35G3, CWC25, PALB2, MED24, NSRP1, CREBBP, TRPV2, SUZ12, OR2A1, ABCB10, TAF6L, MMACHC, LARP1, LCN8, USP18, H3-3B, SNAP29, MAP3K7,
ACTR3, NEMF, BAK1, GART, UAP1, TAF13, PEF1, MTRNR2L1, RPUSD3, TWF1, WDR48, YPEL1, VPS72, CDK4, PRODH, ZNF74, SLC2A1, LENG1, FADD, ADSS2, USP17L5, ELOVL1, ARPC2, APC, DNAAF5,
CYB5R4, TBL1XR1, FBXO42, HCRTR1, PIGH, LTBP3, CCDC12, CCDC144A, SGPP1, SOX9, MEN1, NDUFAF7, DDX39B, CD2BP2, OGDH, RFWD3
